Organism: Escherichia coli K-12
Source: Gene Ontology annotations
Aspect: biological process
Evidence codes: IDA direct assay; IEA electronic annotation

Genes annotated directly (1):
- fmt (10-formyltetrahydrofolate:L-methionyl-tRNA(fMet) N-formyltransferase): acts upstream of or within, IDA PMID:6989606 | involved in, IEA

Further genes annotated to more specific terms (1):
selA

GO term: charged-tRNA amino acid modification
The covalent alteration of an amino acid charged on a tRNA before it is incorporated into a protein, as in N-formylmethionine, selenocysteine or pyrrolysine.
Identifier: GO:0019988
Synonyms: charged tRNA amino acid modification; charged tRNA modification; pre-translational amino acid modification; pre-translational protein modification; pretranslation protein modification; pretranslational amino acid modification
Parent terms: is a tRNA modification
Child terms with annotated genes: conversion of seryl-tRNAsec to selenocys-tRNAsec (1); conversion of methionyl-tRNA to N-formyl-methionyl-tRNA (1)
